# regulation of DNA-templated DNA replication initiation

Organism: Xenopus laevis
Source: Gene Ontology annotations
Aspect: biological process
Evidence codes: IC inferred by curator; IDA direct assay; IEA electronic annotation; IMP mutant phenotype; ISS sequence or structural similarity

Any process that modulates the frequency, rate or extent of initiation of DNA-dependent DNA replication; the process in which DNA becomes competent to replicate. In eukaryotes, replication competence is established in early G1 and lost during the ensuing S phase.

Genes annotated directly (13):
- mcm2.L (minichromosome maintenance complex component 2 L homeolog): acts upstream of or within, IDA PMID:16369567; IDA PMID:9214647; IEA
- mcm3.L (minichromosome maintenance complex component 3 L homeolog): acts upstream of or within, IDA PMID:16369567; IDA PMID:9214647; IEA
- mcm4.L (minichromosome maintenance complex component 4 L homeolog): acts upstream of or within, IDA PMID:16369567; IEA
- mcm4.S (minichromosome maintenance complex component 4 S homeolog): acts upstream of or within, IDA PMID:9214647; IEA
- mcm5.L (minichromosome maintenance complex component 5 L homeolog): acts upstream of or within, IDA PMID:16369567; IDA PMID:9214647; IEA
- mcm5.S (minichromosome maintenance complex component 5 S homeolog): acts upstream of or within, ISS; IEA
- mcm6.2.L (minichromosome maintenance complex component 6 gene 2 L homeolog): acts upstream of or within, IDA PMID:16369567; IDA PMID:9214647; IEA
- mcm6.L (minichromosome maintenance complex component 6 L homeolog): acts upstream of or within, IC PMID:9512418; IEA
- mcm6.S (minichromosome maintenance complex component 6 S homeolog): acts upstream of or within, IC PMID:9512418; IEA
- mcm7.L (minichromosome maintenance complex component 7 L homeolog): acts upstream of or within, IDA PMID:9214647; IEA
- mcm7.S (minichromosome maintenance complex component 7 S homeolog): acts upstream of or within, IDA PMID:16369567; IDA PMID:9214647; IEA
- topbp1.L (DNA topoisomerase II binding protein 1 L homeolog): acts upstream of or within, IMP PMID:20116089
- zmcm3.L (Putative ortholog of dNA replication licensing factor MCM3 (DNA polymerase alpha holoenzyme-associated protein P1) (RLF beta subunit) (P102 protein) (P1-MCM3), 1 of 1 L homeolog): acts upstream of or within, IC PMID:9512418; IEA

Genes annotated directly: acts upstream of or within, IEA (5):
cdt1.L cdt1.S mcm2.S mcm8.L mcm9.L

Identifier: GO:0030174
Synonyms: DNA replication licencing; DNA replication licensing; regulation of DNA-dependent DNA replication initiation
Parent terms: is a regulation of DNA-templated DNA replication
Regulates: regulates DNA replication initiation
